G46687AB
Homo sapiens, Harmonizome dataset GlyGen Glycosylated Proteins

Link: https://glygen.org/glycan/G46687AB
Set type: glycan
Association: protein-ligand (chemical) associations curated from protein association studies
Measurement: association by literature curation

Genes (72):
IGHG4 LTF SIGLEC7 IGHA2 ITIH4 PRNP COL14A1 SEL1L VWF LTBP2 EPO BACE1 POSTN IGHA1 IL2 FN1 JCHAIN AFP TNC HSPG2 CLU HYOU1 IGHM SIGLEC8 FBLN5
FBLN2 CSN1S1 UMOD IGHG2 PSMD2 CTSC THBS1 SIGLEC5 HPX FBN1 BTF3P11 IGHE BGN PIGR MUC5B ASPN IGHG3 TIMP1 IFI30 SERPINA6 F8 COL12A1 CRTAP MMP9 DCN
CEL EGFR LAMP1 MAPK9 IFNG SERPINH1 CELA3B ACE2 MFAP4 AGT IGHG1 ACP3 MXRA5 AZGP1 LAMC1 KLK3 IGHD CLN5 LAMP2 CD4 CD59 NID2
